# PD242544

Organism: Homo sapiens
Source: Probes & Drugs

Targets (4):
- RORC (RAR related orphan receptor C): biochemical pActivity 5.75
- NPC1 (NPC intracellular cholesterol transporter 1): biochemical pActivity 5.5
- RAB9A (RAB9A, member RAS oncogene family): biochemical pActivity 6.0
- SKN-1: biochemical pActivity 4.52
